Gene list: KALS1
Species: Homo sapiens
Database: Harmonizome dataset CCLE Cell Line Gene CNV Profiles
Set type: cell line
Association: gene-cell line associations by copy number variation of gene across cell lines
Measurement: copy number variation by microarray

High copy number (39):
LOC220729, SLC35E2A, CDK11B, CDK11A, PRSS45P, FAM41C, LOC100288069, LINC00115, LINC01128, FCGR2B, YPEL1, MAPK1, MIR301B, MIR130B, YDJC, PPIL2, SDF2L1, CCDC116, UBE2L3, HIC2, BID, BCL2L13, CECR2, HDHD5, HDHD5-AS1,
ADA2, CECR3, ATP6V1E1, TMEM191C, MIR3198-1, LINC00298, PI4KAP2, SLC25A18, PEX26, MICAL3, SLC5A10, FLJ41941, TUBA8, MIR648

Low copy number (1246):
APOL1, C9orf153, KREMEN1, LZTS3, USP45, CLK4, ZNF354A, SLC35E4, SEC14L4, SDC4P, SEC14L3, SEC14L6, TCN2, PES1, MIR3200, SEC14L2, CCDC157, KIAA1656, RNF215, MTFP1, SMTN, SELENOM, INPP5J, SF3A1, OSM,
CASTOR1, TBC1D10A, RFPL1S, RFPL1, MIR3653, SNORD125, AP1B1, LIF, ZMAT5, UQCR10, ASCC2, RHBDD3, MTMR3, PIK3IP1, PATZ1, MIR3928, DRG1, PLA2G3, RNF185, LIMK2, MIR3909, TOM1, RASD2, MCM5, HMGXB4,
ISX, APOL6, MORC2-AS1, MORC2, TUG1, HMOX1, CHEK2, HSCB, HCG23, GGACT, NOL4L, FLJ16171, NEFH, DUSP18, GAL3ST1, OSBP2, NIPSNAP1, HORMAD2, CABP7, EMID1, GUCY1B2, RBX1, EWSR1, GAS2L1, RASL10A,
C22orf31, CCDC117, XBP1, MB, THOC5, COMMD10, ZNRF3-AS1, APOL5, NALCN, MIR1281, ANKRD36, LRP2BP, ANKRD37, UFSP2, CFAP96, CCDC110, KANSL1, CCZ1, RBFOX2, ZNRF3, CAB39L, APOL2, PDLIM3, VEGFC, ABCA1,
EIF4ENIF1, LRRC37A2, FLJ38576, KLKB1, CYP4V2, SPATA4, ASB5, APOL3, TLR3, SPCS3, EP300, ANKRD40, NSF, F11, F11-AS1, WDR17, LRRC37A, LUC7L3, ADIPOQ, ADIPOQ-AS1, SNORA81, SNORA4, SNORA63, MIR1248, SNORD2,
RFC4, EIF4A2, RTP4, RPL39L, DLX3, TMEM92, PDK2, SAMD14, DLX4, SGCA, H1-9P, PPP1R9B, COL1A1, OR4S2, OR4C6, MRPL27, ACSF2, RSAD1, CHAD, EME1, LRRC59, CACNA1G-AS1, EPN3, MYCBPAP, SPATA20,
OR4P4, FAM117A, SLC35B1, TAC4, FLJ45513, KAT7, WFIKKN2, TOB1-AS1, TOB1, HOXB7, RTP1, MASP1, TTC28, XYLT2, APOL4, ABCC3, DHRS4, HOXB-AS3, HOXB6, HOXB8, LOC284080, KNG1, HOXB1, MIR10A, HOXB2,
HOXB3, HOXB4, HOXB5, NXPH3, PHB1, UTP18, ITGA3, NF2, CACNA1G, HOXB13, PRAC2, PRAC1, MIR3185, MIR196A1, HOXB9, CBX1, MIR1203, SNX11, NFE2L1, SORBS2, NME2, NME1-NME2, NME1, SPAG9, FAM161A,
CCT4, MIR5192, SNORD104, SNORA50C, NGFR, MECOM, EYA2, PHOSPHO1, FLJ40194, PRR29, ICAM2, KCNH6, ACE, CALCOCO2, GIP, ATP5MC1, SNF8, UBE2Z, FTSJ3, PSMC5, TCAM1P, GH1, SMARCD2, MIR152, COPZ2,
CDK5RAP3, TMEM17, FGF19, SSH3, ANKRD13D, LTO1, CCND1, SST, RTP2, LOC100131635, SPOP, ARL17B, APOH, TRIM43, SNORA70B, AHSA2P, RCE1, TOP6BL, LRFN4, B3GNT2, MILR1, MIR5047, DDX5, MIR3064, POLG2,
PLEKHM1P1, ARHGAP27P1, RAB11FIP5, CACNG5, RAD9A, PPP1CA, TBC1D10C, CLCF1, RAB1A, SLC1A4, DCAF7, TACO1, RIN1, B3GNT1, BRMS1, FGF7P3, LOC729683, MAP3K3, LIMD2, STRADA, SLC29A2, CD248, DOC2GP, NUDT8, NDUFV1,
ACY3, GSTP1, TBX10, CYB561, LGALSL, MIR4434, LOC339807, GPR152, CDK2AP2, TMEM134, RPS6KB2, PTPRCAP, CORO1B, CABP4, CABP2, CARNS1, MBTD1, TTLL6, ALDH3B2, PNPO, PRR15L, CSHL1, SP2, SCN4A, IGF2BP1,
LOC1720, CD79B, GNGT2, ABI3, MYEOV, C11orf86, PC, TBKBP1, KPNB1, TBX21, ACTN3, RBM14, CCDC87, BCL6, CCS, ZDHHC24, SNRNP200, ASTL, CST6, GAL3ST3, CIAO1, BANF1, EIF1AD, TMEM127, STARD7-AS1,
CATSPER1, STARD7, SF3B2, DUSP2, ITPRIPL1, ADRA2B, GPAT2, MRC2, FAHD2CP, MARCHF10, RBM4, RBM4B, RBM14-RBM4, GNA13, AMZ2P1, SPTBN2, ARID5A, NEURL3, LBX2, PCGF1, TLX2, LBX2-AS1, WBP1, AUP1, MTHFD2,
DQX1, MOGS, TTC31, LOXL3, CCDC142, MRPL53, DOK1, HTRA2, XPO1, INO80B-WBP1, INO80B, KDM2A, GRK2, PECAM1, DGUOK, TET3, LRRC37A3, MOB1A, BOLA3-DT, RGS9, CEP95, EMX1, SPR, SFXN5, CCT7,
SMYD5, NOTO, PRADC1, MIR634, LOC100132215, OTX1, FBXO41, STAMBP, C2orf78, DUSP11, ACTG2, TPRKB, DEMA1, LOC339803, SANBR, PEX13, NAT8B, CACNG1, FGF4, SLC25A19, POLD4, SNRNP27, LOC400958, CEP68, YIF1A,
CNIH2, PACS1, TMEM151A, SNRPG, NFU1, KLC2, RAB1B, LOC100133920, CCDC47, MPHOSPH10, PAIP2B, BBS1, NPAS4, LOC644838, ETAA1, C1D, MRPL45P2, SART1, MEIS1-AS3, TMSB10, SERTAD2, AIP, PITPNM1, CLEC4F, FIGLA,
GGA3, MRPS7, LOC100287042, MIF4GD, SP6, REG1CP, REG3A, SCRN2, LRRC46, MRPL10, METTL2A, NPEPPS, RHOD, PSMD12, MIR4264, TSGA10IP, TBX2, PCDH9, LINC02875, RNASEH2C, KAT5, AP5B1, ANKRD53, VAX2, OR7E91P,
TEX261, TGFA, DCTN1, DCTN1-AS1, C2orf81, WDR54, RTKN, PELI3, CD207, MRPL11, NCAPH, TIMCC, MIR5000, MDH1, MIR3127, CNNM4, ANKRD39, ANKRD23, CNNM3, LMAN2L, TLK2, FER1L5, KANSL3, SLC4A5, HK2,
M1AP, SEMA4F, NACA2, TBX4, ERN1, BOLA3, CYP26B1, GKN2, BMP10, NOL11, SNORA38B, ZNF638, C17orf58, PELI1, ZFP42, CNTN6, EGR4, DBIL5P2, NAT8, ALMS1, REL-DT, REL, PAPOLG, AXIN2, PUS10,
GCFC2, PCBP1-AS1, PCBP1, LINC01816, C2orf42, KPNA2, TSEN54, CASKIN2, TMEM94, CACNG4, MIR3678, LLGL2, FGF3, MXD1, ASPRV1, MIR3126, PCYOX1, SNORD92, SNORD53, TIA1, DPP3, TBC1D3P2, EFCAB3, CNRIP1, PNO1,
MIR4778, PRKAR1A, AFTPH, GMCL1, FUNDC2P2, CHCT1, NUP85, SUMO2, WDR43, DDX42, B4GALNT2, MIR636, JMJD6, METTL23, SRSF2, ST6GALNAC1, ST6GALNAC2, SYT12, ACTR2, NAGK, APPBP2, C11orf68, DRAP1, ATP6V1B1, SNX32,
UGP2, CTSF, CTSW, CCDC85B, FIBP, FOSL1, SEMA4C, FAM178B, TRIML2, USP34, MRGPRF, HELZ, BPTF, CFAP36, SMURF2, BCL11A, MIR4432, NT5C, ARMC7, WNT3, LOC440461, MIR635, WIPI1, ANTXR1, MYL4,
GFPT1, TANC2, DNAAF10, PPP3R1, SNORA36C, CDR2L, HID1, CLIP4, FDXR, GRIN2C, OTOP2, USH1G, PCARE, KCTD2, TRABD2A, FBXO48, LOC90784, SUCLG1, TRMT61B, SPDYA, AMZ2, EVA1A, MIR4737, DHX40, HEATR6,
SCARNA20, NAT9, MIR3615, NHERF1, CD300LF, MIR3682, COX5B, RHBDF2, PRPSAP1, UBALD2, LPP-AS2, FLJ42393, SNORD1A, SNORD1B, SNORD1C, SNHG16, OSBPL7, SPHK1, AANAT, MUS81, KCNK7, MIR3186, COMMD1, EHBP1, TRIML1,
WNT9B, ABCA9, MRGPRD, MIR4524B, MIR4524A, ABCA8, ABCA10, FBF1, PPP4R3B, VWA3B, CNGA3, LRRTM1, JPT1, SLC16A5, GRB2, C11orf24, ZNF652, USP32, TUBD1, TPCN2, MED13, MIR217, MIR216B, MIR216A, LOC100130987,
AAK1, SMIM5, RECQL5, ATP5PD, MRPL58, MEIS1, OTOP3, FADS6, SLC38A12, SYNGR2, TK1, AFMID, ANXA4, IL40, SOCS3, BIRC5, PLEK, TMEM235, EFCAB13, FOXJ1, MAT2A, LOC100630918, GGCX, APLF, RNFT1,
PNPT1, MIR4740, CA4, WFDC21P, LOC653653, RPRML, MIR5089, RAB37, EIF4A3, GPR75, CBX4, RPS6KB1, CCDC40, MXRA7, ABCA5, KCNJ2-AS1, PRCD, CYGB, ITGB3, REG1B, GOSR2, MIR548K, FADD, BGN, ZNF275,
MAGEA1, PPM1D, UBE2O, ERLN, LOC100505716, CFL1, TRIM47, PPP1CB, MIR4739, ENPP7, DYSF, COX11, PRSS3P2, PPFIA1, ABCA6, TRIM65, MRPL38, GKN1, FAAP100, PRORSD1P, LINC00309, CTTN, ZACN, VPS54, GALR2,
EVPL, CDK3, INTS2, TXNDC9, LYG1, EXOC7, FLJ45079, C2orf15, LIPT1, KCMF1, ENGASE, IGHMBP2, PCTP, TMEM100, MMD, HLF, H3-3B, TMC6, TMC8, DNAH6, TNRC6C, RNF157-AS1, RNF157, MIR4779, TGOLN2,
LOC284950, POLR1A, CAPG, VAMP5, VAMP8, SH2D6, TMEM150A, C2orf68, RNF181, USP39, ATOH8, SFTPB, GNLY, HOXD4, HOXD1, HOXD3, MIR10B, HAGLR, SLC16A6, TBC1D3P1-DHX40P1, FANCL, TMEM105, LINC00482, SGSH, SCYL1,
ERLEC1, GAA, CARD14, ASB3, CBX8, KCNJ2, MIR4729, KCNJ16, MAP2K6, REG3G, BAHCC1, ZNRD2, ZNRD2-DT, FAM89B, EHBP1L1, MRPL35, RPL23AP32, SAP30BP, SIPA1, MIR4489, RELA, MIR4690, MAP3K11, GDPD1, UNC13D,
CDC27, POLE4, LINC00674, EXOC6B, SNORD94, PTCD3, RPS27A, FSCN2, ACTG1, ACTR1B, UNC50, COA5, CCDC88A, ZAP70, MGAT4A, ARHGAP25, TEN1-CDK3, ACOX1, TEN1, GPRC5C, CD300A, ALMS1P1, SOX9, KIF2B, EIF5B,
REV1, MITD1, MRPL30, LYG2, LINC02089, TSGA10, ALDH3B1, MIR4691, NDUFS8, LINC01116, MIR1246, ANO1, MRPL21, CHST10, PDCL3, EFEMP1, MIR1258, CLHC1, MIR4738, UNK, ELMOD3, ST3GAL5, ENDOV, MIR4730, SNHG20,
MTX2, HOXD8, HOXD9, HOXD-AS2, HOXD12, HOXD10, HOXD11, CHMP6, LTBP3, SLC26A11, CHAC2, GPR75-ASB3, CBX2, BAIAP2-DT, LGALS3BP, CANT1, MALAT1, SCARNA16, QRICH2, C1QTNF1-AS1, C1QTNF1, MIR612, MFSD11, PSME4, HNRNPA3,
ZFP92, PLB1, PCNX3, SNX17, EIF2B4, GTF3C2-AS1, TOM1L1, ZNF513, TRIM54, KRTCAP3, FNDC4, MPV17, NRBP1, GCKR, SLC30A3, IFT172, UCN, DNAJC5G, GTF3C2, FTH1P3, PPM1G, EMILIN1, KHK, OVOL1, SMG8,
PRR30, PREB, ABHD1, SLC5A6, OST4, CGREF1, TCF23, EFEMP2, ATRAID, SPATA31H1, WBP2, FKBP7, CDC42EP2, MTVR2, MIR3614, FOSL2, IMMT, MTIF2, CIB4, CIMIP2C, CSH2, C2orf92, CD300LB, SRP68, POLA2,
MCEE, BRIP1, TCIRG1, NEAT1, KMT5B, TIMP2, CEP295NL, YPEL5, LOC100507351, CWC22, LONRF2, NMS, MYO15B, GALK1, RETSAT, NPTX1, ARSG, LOC100294362, EVX2, HOXD13, VRK2, GPR142, BTBD17, GAL, TESMIN,
YPEL2, SSTR2, DNAI2, MAJIN, GPHA2, MIR3128, NFE2L2, NAALADL1, SNX15, ARL2-SNX15, SAC3D1, TREX2, ARL2, BATF2, TM7SF2, ZNHIT2, CDCA5, VPS51, ZFPL1, COIL, MIR301A, PRR11, AGBL5, TMEM214, MAPRE3,
MRPL33, CENPA, CCDC121, GPN1, SUPT7L, SLC4A1AP, LOC375196, IFT70A, IFT70B, PJVK, TTN-AS1, BABAM2-AS1, RBM45, TEX2, SCRN3, CIRSR, SP9, LINC01305, DGKE, TRIM25, TSPAN10, PDE6G, OXLD1, CCDC137, NOG,
PDK1, NPLOC4, KANSL1-AS1, GH2, VCF1, COG1, TMEM131, TMEM178A, NDUFAF8, TEPSIN, CHKA, USP36, MIR338, MIR1250, MIR657, MIR3065, PGS1, RPL31, SNORD89, CNOT11, RNF149, MIR5696, TBC1D8, UBE2E3, IL18RAP,
MIR4772, IL33R, IL18R1, NUP35, CEBPZ, SULT6B1, CEBPZOS, STXBP4, SCPEP1, LRP5, NEUROD1, ITGB4, DNAJC10, FRZB, SCGB1A1, MIR558, LNPK, KIF19, TMEM182, SLC67A2, SLC9A2, RNF126P1, QPCT, MGC16275, RPL38,
TSLIG3A, FRMD8, CRACDL, AKAP1, PPP2R5B, CYP1B1, MRPL49, SYVN1, FAU, CATSPERH, MIR454, SKA2, CDC42BPG, SLC35F6, KCNK3, SLC22A20P, AGPS, C17orf67, PLEKHA3, PRKRA, RBKS, HNRNPLL, ARL16, RAPGEF4-AS1, AHNAK,
METTL8, DLX2, SLC25A12, DYNC1I2, LOC100288911, CDCA7, SELENOI, CPSF4L, MTNAP1, INPP4A, THUMPD2, CDKL4, FEZ2, EHD1, DCAF17, CEP131, CEP112, MIR4437, LINC00511, UNC93B1, PVALEF, PRKD3, GPATCH11, EIF2AK2, LOC728819,
LCLAT1, CD300LD-AS1, CD300LD, TOGARAM2, SCGB1D2, SCGB2A1, SCGB1D1, CHRNA1, WIPF1, MTMR4, SEPTIN4, FTH1, HADHB, TMEM258, FEN1, MIR611, SPRED2, MYADML, SLC25A45, TIGD3, WDPCP, COX7A2L, DPYSL5, PLAAT5, LINC01106,
LOC100130691, MORN2, DHX57, PDE11A, PROKR1, SPATA32, MAP3K14-AS1, GEMIN6, ASRGL1, GORASP2, GPR155, OLA1, PPM1E, DPF2, SRSF7, SNHG1, SNORD30, SNORD31, SLC3A2, SNORD22, SNORD25, SNORD27, SNORD26, SNORD29, SNORD28,
ZBTB3, POLR2G, TTC9C, TMEM179B, TMEM223, TAF6L, GAREM2, HAAO, OXER1, MTA3, HADHA, HNRNPUL2, TTN, RTN4, HNRNPUL2-BSCL2, ARHGAP27, CCDC85A, MIR4316, TCF7L1, IL1R2, MIR4263, NDUFAF7, GAD1, SHANK2-AS1, ZSWIM2,
DYNC2LI1, MIR4765, LOC100271832, ATF2, MIR933, ATP5MC3, SLC22A9, SLC22A10, EHD3, RFX8, CSH1, INTS5, GANAB, B3GAT3, C11ORF48, ROM1, CSKMT, UQCC3, UBXN1, SNORA57, EEF1G, TUT1, PPP6R3, CUEDC1, DPY30,
MIR561, CHN1, ADGRF3, BEST1, RAB3IL1, FADS2, MIR1908, FADS1, NLRC4, YIPF4, SPAST, SLC30A6, SCGB1D4, LINC01122, MYRF-AS1, TTYH2, MYRF, CPT1A, MAP3K20-AS1, ATP2B3, PPP1R27, GCGR, P4HB, MCRIP1, ANKFN1,
SNAR-H, SLC25A10, MRPL12, HGS, LOC388942, LINC02898, KCNG3, PKDCC, CAPN1, ZNF512, SLC3A1, ARHGEF33, MAP4K2, MEN1, SLC22A6, MAP3K14, CHRM1, FMNL1, DLX1, RAD51C, SP3
